Relations of Homo sapiens BLVRB in MSigDB transcription factor motif sets, through Pathway Commons

BLVRB has its expression controlled by E4F1; GATA1; GCM1; JUN; MAFG; MAZ; NFE2L2; NR1H3; PAX2; PAX4; SP1; TP53.